# primary hyperoxaluria type 2

Organism: Rattus norvegicus
Source: Alliance of Genome Resources disease annotations
Evidence codes: IEA electronic annotation

A primary hyperoxaluria characterized by elevated urinary excretion of oxalate and L-glycerate, recurrent nephrolithiasis and nephrocalcinosis, and end-stage renal disease that has material basis in homozygous or compound heterozygous mutation in the GRHPR gene on chromosome 9p13.2.

Associated genes (1):
- Grhpr (glyoxylate and hydroxypyruvate reductase): implicated via orthology, IEA based on GRHPR (Hsa), Grhpr (Mmu)

Identifier: DOID:0111671
Synonyms: D-glycerate dehydrogenase deficiency; glyceric aciduria; glyoxylate reductase-hydroxypyruvate reductase deficiency; HP2; L-glyceric aciduria; oxalosis 2
Parent terms: is a primary hyperoxaluria
